microRNA set: SPATA13
Species: Homo sapiens
Database: miEAA, miRTarBase mature

microRNAs (44):
hsa-miR-4496, hsa-miR-203a-3p, hsa-miR-8063, hsa-miR-766-3p, hsa-miR-603, hsa-miR-548c-3p, hsa-miR-513a-5p, hsa-miR-4310, hsa-miR-8485, hsa-miR-3941, hsa-miR-3925-3p, hsa-miR-4643, hsa-miR-6079, hsa-miR-329-3p, hsa-miR-671-5p, hsa-miR-5100, hsa-miR-651-3p, hsa-miR-3064-3p, hsa-miR-192-5p, hsa-miR-1252-5p, hsa-miR-27a-3p, hsa-miR-6821-3p, hsa-miR-6861-3p, hsa-miR-3529-3p, hsa-miR-382-3p,
hsa-miR-6800-3p, hsa-miR-7157-5p, hsa-miR-139-5p, hsa-let-7e-5p, hsa-miR-494-3p, hsa-miR-194-3p, hsa-miR-3065-5p, hsa-miR-376a-5p, hsa-miR-27b-3p, hsa-miR-6828-5p, hsa-miR-4261, hsa-miR-4700-3p, hsa-miR-1283, hsa-miR-7-1-3p, hsa-miR-140-3p, hsa-miR-510-3p, hsa-miR-362-3p, hsa-miR-1288-5p, hsa-miR-7-2-3p
